Organism: Drosophila melanogaster
Source: FlyEnrichr library WikiPathways 2018
Set type: genes taking part in a curated pathway

Genes (21):
Axn, dsh, ptc, pan, hh, Prp19, arm, smo, sgg, ci, Apc2, CBP, slmb, wrd, fu, Pp2C1, wg, cer, Su(fu), dally, Pka-C1

Set: Wnt Signaling Pathway WP97
